Gene set: Rab GTPase binding (GO:0017137)
Species: Drosophila melanogaster
Database: FlyEnrichr library GO Molecular Function 2018
Set type: genes annotated to a Gene Ontology molecular function

Genes (68):
- Rab3GAP1 (RAB3 GTPase activating protein subunit 1)
- IKKepsilon (I-kappaB kinase epsilon)
- Evi5 (Ecotropic viral integration site 5)
- Rim (Rab3 interacting molecule)
- Golgin97 (Golgin 97)
- Rip11 (Rab11 interacting protein)
- spartin (spartin)
- Vps35 (Vacuolar protein sorting 35)
- TBC1D16 (TBC1 domain family member 16)
- GAPcenA (GTPase activating protein and centrosome-associated)
- CG5916 (uncharacterized protein)
- GCC185 (GRIP and coiled-coil domain containing 185 kDa)
- rod (rough deal)
- Golgin104 (Golgin 104)
- Zw10 (Zeste-white 10)
- tbc (trabuco)
- Rich (RIC1 homolog)
- CG32485 (uncharacterized protein)
- BicD (Bicaudal D)
- Golgin84 (Golgin-84)
- CG1116 (uncharacterized protein)
- CG8578 (uncharacterized protein)
- Lrrk (Leucine-rich repeat kinase)
- Gmap (Golgi microtubule-associated protein)
- plx (pollux)
- GM130 (Golgi matrix protein 130 kD)
- CG8155 (uncharacterized protein)
- prd1 (pruning defect 1)
- Tomosyn (tomosyn)
- CG31064 (uncharacterized protein)
- RhoGAP68F (Rho GTPase activating protein at 68F)
- RN-tre (Related to the N terminus of tre oncogene)
- CG9590 (uncharacterized protein)
- Pi3K68D (Phosphatidylinositol 3-kinase 68D)
- CG1695 (uncharacterized protein)
- Fife (fife)
- CG12241 (uncharacterized protein)
- Rbpn-5 (Rabaptin-5)
- Golgin245 (Golgin-245)
- Tbc1d15-17 (TBC1 domain family member 15/17)
- Vps39 (Vacuolar protein sorting 39)
- CG4645 (uncharacterized protein)
- l(2)gl (lethal (2) giant larvae)
- Rph (Rabphilin)
- CG18659 (uncharacterized protein)
- Tbc1d8-9 (TBC1 domain family member 8/9)
- GCC88 (GRIP and coiled-coil domain containing 88 kDa)
- CG42795 (uncharacterized protein)
- ca (claret)
- Crag (Calmodulin-binding protein related to a Rab3 GDP/GTP exchange protein)
- wkd (whacked)
- CG4041 (uncharacterized protein)
- CG6607 (uncharacterized protein)
- Gas8 (Growth arrest specific protein 8)
- Sec5 (Secretory 5)
- Sec15 (Secretory 15)
- Vps52 (Vacuolar protein sorting 52)
- nuf (nuclear fallout)
- Tmf (TATA element modulatory factor)
- sau (sauron)
- hook (hook)
- TBC1D5 (TBC1 domain family member 5)
- GAPsec (GTPase activating protein, SECIS-dependent read-through)
- CG17883 (uncharacterized protein)
- Tbc1d22 (TBC1 domain family member 22)
- garz (gartenzwerg)
- ema (endosomal maturation defective)
- Sbf (SET domain binding factor)
